Organism: Homo sapiens
Source: miEAA, miRTarBase mature

microRNAs (16):
- hsa-miR-1265
- hsa-miR-1286
- hsa-miR-143-5p
- hsa-miR-193b-3p
- hsa-miR-3665
- hsa-miR-376c-3p
- hsa-miR-3944-5p
- hsa-miR-4464
- hsa-miR-4666a-5p
- hsa-miR-4722-5p
- hsa-miR-4748
- hsa-miR-4764-5p
- hsa-miR-5087
- hsa-miR-657
- hsa-miR-8068
- hsa-miR-873-5p

microRNA set: ENOX2
